Organism: Homo sapiens
Source: KEA3, PIPs library
Content: binding partners predicted by PIPs

Interacting proteins (12):
FYN PDPK1 LCP2 TYK2 MAPK3 RHOB ACTG1 SYK SH2D2A GIT2 MAPK1 SOS1

Kinase: NEK3 (NIMA related kinase 3)
